Organism: Rattus norvegicus
Source: SMPDB, Enrichment Map gene sets
Note: members projected from human orthologs

Genes (12):
- Aldoa (aldolase, fructose-bisphosphate A)
- Bpgm (bisphosphoglycerate mutase)
- Eno1 (enolase 1)
- G6pc1 (glucose-6-phosphatase catalytic subunit 1)
- Galm (galactose mutarotase)
- Gpi (glucose-6-phosphate isomerase)
- Hk2 (hexokinase 2)
- Pfkm (phosphofructokinase, muscle)
- Pgam2 (phosphoglycerate mutase 2)
- Pgk1 (phosphoglycerate kinase 1)
- Pklr (pyruvate kinase L/R)
- Slc2a2 (solute carrier family 2 member 2)

Pathway: Fanconi-Bickel Syndrome
Identifier: SMP0000572
